# PD082863

Organism: Homo sapiens
Source: Probes & Drugs

Targets (5):
- CYP2C19 (cytochrome P450 family 2 subfamily C member 19): biochemical pActivity 5.82
- CYP2D6 (cytochrome P450 family 2 subfamily D member 6 (gene/pseudogene)): biochemical pActivity 5.82
- CYP3A4 (cytochrome P450 family 3 subfamily A member 4): biochemical pActivity 6.09
- HSD17B1 (hydroxysteroid 17-beta dehydrogenase 1): biochemical pActivity 8.1
- HSD17B2 (hydroxysteroid 17-beta dehydrogenase 2): biochemical pActivity 6.03
